# CCUGGCC

Organism: Mus musculus
Source: miEAA, miRBase Seed family mature

microRNAs (1):
mmu-miR-3113-3p
